Organism: Caenorhabditis elegans
Source: Alliance of Genome Resources disease annotations
Evidence codes: IEA electronic annotation; IMP mutant phenotype

Associated genes (14):
- acl-2 (1-acylglycerol-3-phosphate O-acyltransferase;Putative 1-acyl-sn-glycerol-3-phosphate acyltransferase acl-2): implicated via orthology, IEA based on AGPAT2 (Hsa)
- ifa-1 (Intermediate filament protein A;Intermediate filament protein ifa-1): implicated via orthology, IEA based on LMNA (Hsa)
- ifa-3 (Intermediate filament protein ifa-3): implicated via orthology, IEA based on LMNA (Hsa)
- ifb-2 (Intermediate filament protein ifb-2): implicated via orthology, IEA based on LMNA (Hsa)
- ifc-1 (Intermediate filament protein ifc-1): implicated via orthology, IEA based on LMNA (Hsa)
- lmn-1 (Lamin-1): implicated via orthology, IEA based on LMNA (Hsa)
- lpin-1 (LNS2/PITP domain-containing protein): implicated via orthology, IEA based on Lpin1 (Mmu)
- mua-6 (Intermediate filament protein ifa-2): implicated via orthology, IEA based on LMNA (Hsa)
- sbp-1 (Processed sterol regulatory element binding protein sbp-1): implicated via orthology, IEA based on SREBF1 (Hsa)
- seip-1 (Seipin): implicated via orthology, IEA based on BSCL2 (Hsa) | implicated, IMP PMID:31263173
- sex-1 (Steroid hormone receptor family member cnr14): implicated via orthology, IEA based on PPARG (Hsa)
- unc-3 (Transcription factor unc-3): implicated via orthology, IEA based on Ebf1 (Mmu)
- vha-16 (V-type proton ATPase subunit): implicated via orthology, IEA based on Atp6v0d1 (Mmu)
- Y67H2A.7 (Peptidase M3A/M3B catalytic domain-containing protein): implicated via orthology, IEA based on Mipep (Mmu)

Further genes annotated to more specific terms (13):
acl-1 cav-1 cav-2 fce-1 hosl-1 lin-12 octr-1 pbs-1 pbs-2 pbs-5 pbs-7 pcyt-1 Y18H1A.11

Disease: lipodystrophy
A connective tissue disease that is characterized by marked reduction, absence, and/or the redistribution of adipose tissue.
Identifier: DOID:811
Synonyms: lipodystrophies
Parent terms: is a lipid metabolism disorder; is a connective tissue disease; is a Metabolic Skin Diseases
Child terms with annotated genes: proteasome-associated autoinflammatory syndrome (4); complete generalized lipodystrophy (8); partial lipodystrophy (13); mandibuloacral dysplasia type A lipodystrophy (6); mandibuloacral dysplasia type B lipodystrophy (1); lipoatrophic diabetes mellitus (6)
